# cardiac muscle tissue morphogenesis

Organism: Xenopus tropicalis
Source: Gene Ontology annotations
Aspect: biological process
Evidence codes: IBA biological aspect of ancestor; IEA electronic annotation; IMP mutant phenotype

The process in which the anatomical structures of cardiac muscle tissue are generated and organized.

Genes annotated directly (4):
- ctnnd1 (catenin delta 1): acts upstream of or within, IMP (part of heart development) PMID:32196547
- mylk2 (myosin light chain kinase 2): involved in, IBA
- tcap (titin-cap): involved in, IBA
- ttn (titin): acts upstream of or within, IEA

Further genes annotated to more specific terms (1):
mybpc3

Identifier: GO:0055008
Synonyms: heart muscle morphogenesis
Parent terms: is a muscle tissue morphogenesis; part of heart morphogenesis; part of cardiac muscle tissue development
Child terms with annotated genes: ventricular cardiac muscle tissue morphogenesis (1)
